Organism: Canis lupus familiaris
Source: Gene Ontology annotations
Aspect: molecular function
Evidence codes: IEA electronic annotation

Genes annotated directly (2):
- F2RL1: enables, IEA
- F2RL2: enables, IEA

Further genes annotated to more specific terms (3):
F2RL3, P2RY8, F2R

GO term: proteinase-activated receptor activity
A G protein-coupled receptor activity that is activated by cleavage by a serine protease, exposing a tethered ligand corresponding to the new N-terminus, which binds to the receptor and activates it.
Identifier: GO:0001648
Synonyms: protease-activated receptor activity; proteinase activated receptor activity
Parent terms: is a G protein-coupled peptide receptor activity
Child terms with annotated genes: thrombin-activated receptor activity (5)
